GO term: potassium ion export across plasma membrane
Species: Saccharomyces cerevisiae S288C
Database: Gene Ontology annotations
Description: The directed movement of potassium ions from inside of a cell, across the plasma membrane and into the extracellular region.
Identifier: GO:0097623
Synonyms: potassium export across plasma membrane; potassium ion export from cell
Parent terms: is a potassium ion transmembrane transport; is a export across plasma membrane
Aspect: biological process
Evidence codes: IMP mutant phenotype

Genes annotated directly (1):
- NHA1 (Nha1p): involved in, IMP PMID:9802016
